# NR2F6 (nuclear receptor subfamily 2 group F member 6)

Organism: Homo sapiens
Source: ChEA3 tissue library, skin
Content: genes co-expressed with the factor in samples of this tissue

Co-expressed genes (300):
ZNF787, NELFB, CSNK1G2, HSF1, FKBP8, SLC75A1, STK11, UBE2J2, PNPLA6, MBD3, MAP2K2, STRN4, MAF1, RABL6, GNB2, DVL1, CDC34, IRF2BP1, LEMD2, ZNF205, STUB1, R3HDM4, DDX54, TTLL12, SGTA,
NCLN, RP11-80H5.5, BTBD2, RNF126, SCAF1, FBXL19, NACC1, REXO1, MAP7D1, PPP4C, TMEM250, DOHH, MID1IP1, MRPS34, PWWP2B, UBE2M, TRABD, BSG, NADK, GSK3A, FAM234A, ATP13A2, TRAF7, TMUB1, ZBTB45,
EVI5L, SLC33A2, ZNF865, ZNF653, CPTP, IMPDH1, SLC52A2, CYC1, COPE, FZR1, MED16, AP2A1, PPP1R14B, TLE5, ABHD12, HOMER3, KLF16, B4GALT2, TSR3, GFER, PTPA, TMEM259, SH3GL1, MBOAT7, BOK,
KCTD17, GNA11, PDAP1, TSC22D4, CACTIN, TRIR, ARL8A, STARD3, RBM42, UBALD1, CENPB, VARS1, UBTD1, USF2, LRFN4, SCRIB, ATXN7L3, SLC25A1, TAF6L, SLC39A3, GIPC1, ATG4D, ZNF777, PLCB3, INTS15,
ZNF837, TMEM129, UBXN6, CARM1, RIC8A, RALY, MLF2, LONP1, KEAP1, NECTIN2, RTN4R, SCYL1, CHMP1A, TMEM184B, MRPL4, CDK16, TBL3, DAPK3, PFN1, AXIN1, MGAT4B, TCF3, SENP3, PIK3R2, RBM15B,
MAP1S, ZMYND19, ATAD3A, HSPBP1, BAG6, ATP6V0C, SBF1, ADRM1, SAMD1, ELK1, ZNF219, ABHD8, DGKZ, PFKL, MEX3D, RBM38, ZNF358, B3GALT6, CORO1B, RPS6KA4, DDRGK1, MTA1, TSPAN17, ANKS6, PPAN,
SIX5, TFE3, RAB1B, SDF4, RNF187, SF3A2, GTPBP6, ZFTRAF1, INTS1, INTS5, PIAS4, NUCB1, EPN1, YKT6, TAB1, LSM4, LLGL1, CLTA, ERF, AP3D1, SLC27A4, MED25, TADA3, WDR45B, RFNG,
RAD23A, PLXNB2, FPGS, AGPAT2, RAB35, SLC1A5, SCAMP4, PPP1R35, CHPF, PSMD3, TMEM160, TMEM102, PLEKHM2, SLC4A2, EPHB4, TP53I13, MIB2, LZTS2, ZBTB22, FSCN1, TNIP2, MOGS, PPP6R1, SCAP, WDR18,
SHARPIN, SPATA2L, DCAF15, DEAF1, TRIM28, ADAT3, WIZ, PPP2R1A, LRFN3, NFKBIL1, OGFR, PHETA1, PTPN23, ZNF598, POLRMT, SLX9, RAB11B, FAAP100, TAF6, LRRC73, GRINA, CD151, PGAP6, CBARP, SH2B2,
NIBAN2, SPINDOC, UPF1, TKT, XAB2, CCDC61, PGLS, ARHGDIA, CAPN15, AGRN, PTGES2, CTB-50L17.10, THOP1, CLPTM1L, DAZAP1, GTF2F1, CTDP1, FBXW5, PTBP1, INO80E, P4HB, ZNF282, CHLSN, EIF3B, SELENOO,
PIGQ, CARHSP1, DPP3, PES1, TMEM115, UBA1, HGS, CCNE1, MGAT1, SLC66A2, MIF, VASP, NSMF, U2AF2, MARK4, SHKBP1, CDC37, SND1, FURIN, AKT1, ANKRD9, RANBP3, USP5, PRX, PPP5C,
GPC1, AGAP3, NYAP1, VPS37C, SNAPC2, PACSIN3, BCAR1, OPLAH, RPUSD1, TMEM132A, SLC39A1, PPDPF, FLII, GRAMD1A, CALM3, BAX, FXR2, AKT1S1, GPS1, TOMM40, DGCR2, PEX5, REPIN1, KCTD5, FAM89B
